# adenylate cyclase binding (GO:0008179)

Organism: Mus musculus
Source: miEAA, GO Annotations indirect mature

microRNAs (56):
mmu-miR-301a-3p mmu-miR-148b-3p mmu-miR-466d-5p mmu-miR-128-3p mmu-miR-7018-3p mmu-miR-466i-3p mmu-miR-669c-3p mmu-miR-9-5p mmu-miR-130b-3p mmu-miR-297a-5p mmu-miR-24-3p mmu-miR-374c-5p mmu-miR-324-3p mmu-miR-466f-3p mmu-miR-148a-3p mmu-miR-19a-3p mmu-miR-5135 mmu-miR-139-5p mmu-miR-3089-5p mmu-miR-149-5p mmu-miR-466l-5p mmu-miR-1894-3p mmu-miR-466n-5p mmu-miR-362-3p mmu-miR-340-5p
mmu-miR-665-3p mmu-miR-758-3p mmu-miR-3108-5p mmu-miR-1843b-5p mmu-miR-672-3p mmu-miR-764-3p mmu-miR-466i-5p mmu-miR-467f mmu-miR-130a-3p mmu-miR-669d-5p mmu-miR-466q mmu-miR-466k mmu-miR-1a-3p mmu-miR-136-5p mmu-miR-329-3p mmu-miR-3082-5p mmu-miR-335-3p mmu-miR-152-3p mmu-miR-7068-3p mmu-miR-759 mmu-miR-7b-5p mmu-miR-1195 mmu-miR-15a-5p mmu-miR-382-5p mmu-miR-19b-3p
mmu-miR-17-5p mmu-miR-539-5p mmu-miR-34b-5p mmu-miR-804 mmu-miR-301b-3p mmu-miR-7023-3p
